Organism: Homo sapiens
Source: Alliance of Genome Resources disease annotations
Evidence codes: IAGP association of genotype and phenotype

Associated genes (1):
- MED13 (mediator complex subunit 13): implicated, IAGP

Disease: autosomal dominant intellectual developmental disorder 61
An autosomal dominant intellectual developmental disorder characterized by global developmental delay apparent in infancy with mildly impaired intellectual development, expressive speech delay, and behavioral abnormalities, including autism spectrum disorder and attention deficit-hyperactivity disorder (ADHD) that has material basis in heterozygous mutation in the MED13 gene on chromosome 17q23.
Identifier: DOID:0061034
Synonyms: autosomal dominant mental retardation 61; intellectual developmental disorder 61; MRD61
Parent terms: is a autosomal dominant intellectual developmental disorder
